Tongue Neoplasms
Mus musculus, Rat Genome Database disease ontology annotations

Tumors or cancer of the TONGUE.

Identifier: DOID:9005873
Synonyms: tongue neoplasm; tongue neoplasms
Parent terms: is a tongue disease; is a Mouth Neoplasms
Child terms with annotated genes: congenital heart defects, hamartomas of tongue, and polysyndactyly (1); tongue cancer (47)
Evidence codes: EXP inferred from experiment; IEP expression pattern; ISO sequence orthology

Genes annotated directly (31):
- Ager (advanced glycosylation end product-specific receptor): treatment, ISO PMID:17374970
- Aqp3 (aquaporin 3): ISO from CTD PMID:21401805
- Bcl2 (B cell leukemia/lymphoma 2): ISO PMID:12167434
- Cdkn1a (cyclin dependent kinase inhibitor 1A): disease progression, ISO PMID:11488071
- Cdkn2a (cyclin dependent kinase inhibitor 2A): ISO PMID:16527513; ISO PMID:17091472 | severity, ISO PMID:18804414
- Cdkn2b (cyclin dependent kinase inhibitor 2B): ISO PMID:16527513
- Cryab (crystallin, alpha B): ISO from CTD PMID:19840781
- Ddx3x (DEAD box helicase 3, X-linked): ameliorates, IEP PMID:25918862
- Fgfr3 (fibroblast growth factor receptor 3): severity, ISO PMID:30061236
- Fos (Fos proto-oncogene, AP-1 transcription factor subunit): ISO PMID:14674993
- Hras (Hras proto-oncogene, GTPase): ISO from CTD PMID:20043093 | susceptibility, ISO PMID:20043093
- Hspb1 (heat shock protein family B (small) member 1): ISO from CTD PMID:19840781
- Igf1 (insulin-like growth factor 1): ISO PMID:8493451
- Junb (jun B proto-oncogene, AP-1 transcription factor subunit): ISO PMID:14674993
- Krt14 (keratin 14): ISO from CTD PMID:16543248
- Mir155 (microRNA 155): ISO PMID:30617160
- Mir222 (microRNA 222): ISO from CTD PMID:19487542
- Mir491 (microRNA 491): disease progression, ISO PMID:25749387
- Mt1 (metallothionein 1): EXP from CTD PMID:16543248
- Ogg1 (8-oxoguanine DNA-glycosylase 1): ISO PMID:19789535
- Ptgs2 (prostaglandin-endoperoxide synthase 2): ISO from CTD PMID:16543248
- Rictor (RPTOR independent companion of MTOR, complex 2): disease progression, ISO PMID:25749387
- Sod2 (superoxide dismutase 2, mitochondrial): ISO from CTD PMID:20618948; ISO PMID:20618948
- Stat3 (signal transducer and activator of transcription 3): ISO PMID:17169602 | disease progression, ISO PMID:22302289
- Terc (telomerase RNA component): ISO from CTD PMID:16051514
- Tlr5 (toll-like receptor 5): ISO PMID:23287987
- Tnf (tumor necrosis factor): IEP PMID:14747060; ISO PMID:21397550
- Trp53 (transformation related protein 53): EXP from CTD PMID:16543248; ISO PMID:12167434; ISO PMID:21903770; 1 more
- Tyms (thymidylate synthase): ISO from CTD PMID:16280240
- Vegfa (vascular endothelial growth factor A): disease progression, ISO PMID:15289890
- Vegfc (vascular endothelial growth factor C): disease progression, ISO PMID:15289890

Further genes annotated to more specific terms (43):
- Ada (adenosine deaminase)
- Adipoq (adiponectin, C1Q and collagen domain containing)
- Birc2 (baculoviral IAP repeat-containing 2)
- Brinp3 (bone morphogenetic protein/retinoic acid inducible neural specific 3)
- Bub1b (BUB1B, mitotic checkpoint serine/threonine kinase)
- Cav2 (caveolin 2)
- Ccnd1 (cyclin D1)
- Cxcl15 (C-X-C motif chemokine ligand 15)
- Egfr (epidermal growth factor receptor)
- Erbb3 (erb-b2 receptor tyrosine kinase 3)
- Erbb4 (erb-b2 receptor tyrosine kinase 4)
- Fancb (Fanconi anemia, complementation group B)
- Fancc (Fanconi anemia, complementation group C)
- Fancf (Fanconi anemia, complementation group F)
- Fancg (Fanconi anemia, complementation group G)
- Fanci (Fanconi anemia, complementation group I)
- Fancl (Fanconi anemia, complementation group L)
- Fancm (Fanconi anemia, complementation group M)
- Fosb (Fos B proto-oncogene, AP-1 transcription factor subunit)
- Fosl1 (fos-like antigen 1)
- Fosl2 (fos-like antigen 2)
- Fubp1 (far upstream element (FUSE) binding protein 1)
- Gja1 (gap junction protein, alpha 1)
- Hgf (hepatocyte growth factor)
- Ifng (interferon gamma)
- Il10 (interleukin 10)
- Il1rl1 (interleukin 1 receptor-like 1)
- Il2 (interleukin 2)
- Il33 (interleukin 33)
- Jak3 (Janus kinase 3)
- Jun (Jun proto-oncogene, AP-1 transcription factor subunit)
- Jund (jun D proto-oncogene, AP-1 transcription factor subunit)
- Kdr (kinase insert domain protein receptor)
- Map2k4 (mitogen-activated protein kinase kinase 4)
- Met (met proto-oncogene, receptor tyrosine kinase)
- Mmp9 (matrix metallopeptidase 9)
- Mtus1 (mitochondrial tumor suppressor 1)
- Slc1a5 (solute carrier family 1 (neutral amino acid transporter), member 5)
- Slc3a2 (solute carrier family 3 (activators of dibasic and neutral amino acid transport), member 2)
- Slc7a11 (solute carrier family 7 (cationic amino acid transporter, y+ system), member 11)
- Slc7a5 (solute carrier family 7 (cationic amino acid transporter, y+ system), member 5)
- Sox2 (SRY (sex determining region Y)-box 2)
- Wdpcp (WD repeat containing planar cell polarity effector)
